# mitochondrial calcium ion transmembrane transport

Organism: Drosophila melanogaster
Source: Gene Ontology annotations
Aspect: biological process
Evidence codes: IBA biological aspect of ancestor; IEA electronic annotation; IMP mutant phenotype; ISS sequence or structural similarity

The process in which a calcium ion (Ca2+) is transported across a mitochondrial membrane, into or out of the mitochondrion.

Genes annotated directly (4):
- CG2076 (uncharacterized protein): involved in, ISS
- EMRE (Essential MCU regulator): involved in, IMP PMID:27099988; IMP PMID:28726639
- Letm1 (Leucine zipper and EF-hand containing transmembrane protein 1): involved in, IMP PMID:19797662; IBA
- MCU (Mitochondrial calcium uniporter): involved in, IMP PMID:27099988; IMP PMID:28726639

Genes annotated directly: involved in, IEA (5):
- MICU1 (Mitochondrial calcium uptake 1)
- CG43321 (uncharacterized protein)
- MICU3 (Mitochondrial calcium uptake 3)
- CG4704 (uncharacterized protein)
- aralar1 (aralar1)

Further genes annotated to more specific terms (1):
- Mics1 (Mitochondrial morphology and cristae structure 1)

Identifier: GO:0006851
Synonyms: mitochondrial calcium transport
Parent terms: is a calcium ion transmembrane transport
Child terms with annotated genes: calcium import into the mitochondrion (5); calcium export from the mitochondrion (2)
